Set: Premature Centromere Division
Species: Homo sapiens
Database: Harmonizome dataset DisGeNET Gene-Disease Associations
Link: https://www.disgenet.org/browser/0/1/0/C1859308
Set type: disease
Association: gene-disease associations curated from genetic association studies
Measurement: genetic association by data aggregation from genome-wide association and other genetic association studies

Genes (62):
AGTPBP1, AKR1C4, BCL2, CA8, CBX1, CD19, CD40, CDKN2A, CDR2, CDR2L, CENPB, COX8A, CREB3, CXCL8, DNAAF3, DNAAF5, DNAH11, DNAH5, DNAH6, DNAI1, DRC4, ERBB2, ETFA, ETFDH, GAS2L2,
GORASP1, HLA-DQA1, HLA-DRB1, HSPA5, ICAM1, IL23R, IL6, KRT20, LDLRAP1, MEN1, MS4A1, NCAM1, NOD2, NOTCH3, PCBD1, PNPLA2, POC1B, PROC, PTPRC, RBM45, RELA, RUNX1T1, SDC1, SLC22A4, SLC22A5,
SNRPB, SPEF2, SYT1, TNF, TP53, TRAT1, TRIM67, TRIM9, WNK1, ZIC1, ZIC2, ZIC4
